# protein deubiquitination involved in ubiquitin-dependent protein catabolic process (GO:0071947)

Organism: Homo sapiens
Source: miEAA, GO Annotations indirect mature

microRNAs (271):
hsa-miR-877-5p, hsa-miR-7977, hsa-miR-1301-3p, hsa-miR-6878-5p, hsa-miR-6860, hsa-miR-548f-5p, hsa-miR-6826-3p, hsa-miR-4668-3p, hsa-miR-770-5p, hsa-miR-186-5p, hsa-miR-340-5p, hsa-miR-4478, hsa-miR-412-3p, hsa-miR-4633-3p, hsa-miR-3688-3p, hsa-miR-4729, hsa-miR-4475, hsa-miR-4709-3p, hsa-miR-4698, hsa-miR-4670-3p, hsa-miR-2278, hsa-miR-875-5p, hsa-miR-92b-3p, hsa-miR-5011-5p, hsa-miR-339-5p,
hsa-miR-95-5p, hsa-miR-4482-5p, hsa-miR-373-5p, hsa-miR-548o-3p, hsa-miR-6851-5p, hsa-miR-574-5p, hsa-miR-18a-5p, hsa-miR-1197, hsa-miR-106b-5p, hsa-miR-587, hsa-miR-30c-5p, hsa-miR-548g-5p, hsa-miR-548x-3p, hsa-miR-2681-5p, hsa-miR-7846-3p, hsa-miR-214-5p, hsa-miR-548ar-3p, hsa-miR-1277-5p, hsa-miR-658, hsa-miR-6771-3p, hsa-miR-4659b-3p, hsa-miR-154-5p, hsa-miR-6127, hsa-miR-586, hsa-miR-4282,
hsa-miR-29a-3p, hsa-miR-519d-3p, hsa-miR-4777-5p, hsa-miR-1285-3p, hsa-miR-615-3p, hsa-miR-6499-3p, hsa-miR-1255b-2-3p, hsa-miR-6133, hsa-miR-1292-3p, hsa-miR-670-3p, hsa-miR-6130, hsa-miR-548aq-3p, hsa-miR-520g-5p, hsa-miR-6880-5p, hsa-miR-520c-5p, hsa-miR-32-5p, hsa-miR-6795-3p, hsa-miR-125b-2-3p, hsa-miR-491-3p, hsa-miR-593-3p, hsa-miR-548az-3p, hsa-miR-548ae-3p, hsa-miR-23c, hsa-miR-28-5p, hsa-miR-661,
hsa-miR-519c-5p, hsa-miR-4756-5p, hsa-miR-4537, hsa-miR-548a-3p, hsa-miR-3151-3p, hsa-miR-1468-3p, hsa-miR-26b-5p, hsa-miR-5700, hsa-miR-5703, hsa-miR-363-3p, hsa-miR-548ah-3p, hsa-miR-4433a-3p, hsa-miR-548f-3p, hsa-miR-371b-5p, hsa-miR-19b-3p, hsa-miR-93-5p, hsa-miR-548e-3p, hsa-miR-642b-3p, hsa-miR-500a-5p, hsa-miR-1323, hsa-miR-3689d, hsa-miR-29b-3p, hsa-miR-548j-3p, hsa-miR-642a-3p, hsa-miR-4533,
hsa-miR-8080, hsa-miR-518d-5p, hsa-miR-3679-3p, hsa-miR-573, hsa-miR-505-3p, hsa-miR-6818-3p, hsa-miR-3606-3p, hsa-miR-612, hsa-miR-640, hsa-miR-548aw, hsa-miR-526a-5p, hsa-miR-5692a, hsa-miR-3926, hsa-let-7e-5p, hsa-miR-544b, hsa-miR-6514-3p, hsa-miR-767-5p, hsa-miR-513b-5p, hsa-miR-708-5p, hsa-miR-19a-3p, hsa-miR-5003-3p, hsa-miR-23b-3p, hsa-miR-3185, hsa-miR-4457, hsa-miR-4635,
hsa-miR-6874-5p, hsa-miR-6811-3p, hsa-miR-137-3p, hsa-miR-8063, hsa-miR-374a-5p, hsa-miR-6134, hsa-miR-4765, hsa-miR-6895-3p, hsa-miR-6732-3p, hsa-miR-367-3p, hsa-miR-518e-5p, hsa-miR-222-3p, hsa-miR-383-3p, hsa-miR-6754-3p, hsa-miR-3130-5p, hsa-miR-10b-5p, hsa-miR-5093, hsa-miR-548x-5p, hsa-miR-638, hsa-miR-5699-3p, hsa-miR-548aj-5p, hsa-miR-6847-3p, hsa-miR-4434, hsa-miR-6512-3p, hsa-miR-4667-3p,
hsa-miR-7-1-3p, hsa-miR-513a-3p, hsa-miR-523-5p, hsa-miR-548g-3p, hsa-miR-25-3p, hsa-miR-4684-5p, hsa-let-7a-2-3p, hsa-miR-125b-5p, hsa-miR-6083, hsa-miR-508-5p, hsa-miR-130a-5p, hsa-miR-766-3p, hsa-let-7c-3p, hsa-miR-7854-3p, hsa-miR-3940-5p, hsa-miR-6875-3p, hsa-miR-455-3p, hsa-miR-4783-5p, hsa-miR-892a, hsa-miR-122-5p, hsa-let-7a-5p, hsa-miR-1912-3p, hsa-miR-5591-3p, hsa-miR-6817-5p, hsa-miR-4793-3p,
hsa-miR-4733-5p, hsa-miR-933, hsa-miR-522-5p, hsa-miR-1238-3p, hsa-miR-6892-5p, hsa-miR-4739, hsa-miR-8077, hsa-miR-3139, hsa-miR-410-3p, hsa-miR-1236-5p, hsa-miR-7850-5p, hsa-miR-7162-3p, hsa-miR-3187-5p, hsa-miR-6720-5p, hsa-miR-6721-5p, hsa-miR-1295b-5p, hsa-miR-6849-3p, hsa-miR-5582-3p, hsa-miR-6867-5p, hsa-miR-24-3p, hsa-miR-580-5p, hsa-miR-92a-3p, hsa-miR-5589-3p, hsa-miR-6859-3p, hsa-miR-4768-3p,
hsa-miR-548aj-3p, hsa-miR-1321, hsa-miR-7-2-3p, hsa-miR-221-3p, hsa-miR-1229-3p, hsa-miR-181a-5p, hsa-miR-4769-3p, hsa-miR-218-5p, hsa-miR-519a-5p, hsa-miR-548s, hsa-miR-5708, hsa-miR-3202, hsa-miR-10a-5p, hsa-miR-4284, hsa-miR-141-5p, hsa-miR-513c-3p, hsa-miR-6129, hsa-miR-518f-5p, hsa-miR-6846-3p, hsa-miR-23a-3p, hsa-miR-6079, hsa-miR-335-3p, hsa-miR-20b-5p, hsa-miR-4421, hsa-miR-4659a-3p,
hsa-miR-330-3p, hsa-miR-4799-5p, hsa-miR-6500-5p, hsa-miR-153-3p, hsa-miR-3675-3p, hsa-miR-6837-3p, hsa-miR-4510, hsa-miR-19a-5p, hsa-miR-103a-3p, hsa-miR-16-5p, hsa-miR-548am-3p, hsa-miR-6760-5p, hsa-miR-20a-3p, hsa-miR-500a-3p, hsa-miR-17-5p, hsa-miR-4516, hsa-miR-153-5p, hsa-miR-1283, hsa-miR-3160-3p, hsa-miR-3929, hsa-miR-7703, hsa-miR-21-5p, hsa-miR-3144-3p, hsa-let-7g-3p, hsa-miR-519b-5p,
hsa-miR-136-3p, hsa-miR-125a-5p, hsa-miR-6516-5p, hsa-miR-20a-5p, hsa-miR-5189-5p, hsa-miR-616-5p, hsa-miR-6507-5p, hsa-miR-6887-3p, hsa-miR-939-3p, hsa-miR-3616-5p, hsa-miR-493-5p, hsa-miR-16-1-3p, hsa-miR-7160-5p, hsa-miR-107, hsa-miR-129-5p, hsa-miR-3190-5p, hsa-miR-3658, hsa-miR-190a-3p, hsa-miR-3163, hsa-miR-1180-3p, hsa-miR-4663
